regulation of plasma membrane bounded cell projection organization
Bos taurus, Gene Ontology annotations

Any process that modulates the frequency, rate or extent of a process involved in the formation, arrangement of constituent parts, or disassembly of plasma membrane bounded cell projections.

Identifier: GO:0120035
Parent terms: is a regulation of cell projection organization
Regulates: regulates plasma membrane bounded cell projection organization
Child terms with annotated genes: regulation of neuron projection development (164); regulation of microvillus organization (8); regulation of plasma membrane bounded cell projection assembly (117); regulation of lamellipodium organization (28); regulation of dendritic spine maintenance (4)
Aspect: biological process
Evidence codes: IEA electronic annotation

Genes annotated directly: involved in, IEA (6):
AVIL FAT3 NRP1 STK26 TREM2 VIL1

Further genes annotated to more specific terms (278):
DEF8, SAXO1, CUX2, FMR1, INPP5F, SLIT2, CROCC, RAPGEF1, FBXW8, LIMA1, CHN1, ABITRAM, NCS1, ISLR2, SEPTIN7, RAP2A, WRAP73, ARF6, EPHA7, RREB1, GRN, MARK1, APOE, ZNF296, CYLD,
SARM1, MAPK15, SRCIN1, PPP1R35, PLXNA3, TSKU, FYN, CNTF, GDI1, EFNB3, CDK10, SCARF1, WNT5A, CDC42EP1, CDC42EP5, CDC42EP2, CDK5R1, RAC2, MAP2, PRKCI, STYXL1, PODXL, CRMP1, MPHOSPH9, MT3,
RABL3, RAB40B, SRC, PTK6, A0AAF6ZDH4, LRRC7, KCTD10, KIF21A, CDKL3, EPS8L2, MARK2, NTNG2, ANKRD27, NTNG1, SEZ6, ODF2, ATOH7, CAPRIN2, CAMK2G, MYO10, ATG3, CUL7, RELN, ALK, SLITRK1,
SEPTIN9, ARHGAP35, RAP1A, LRP4, YAP1, SEMA4D, GDI2, NCKAP1, RAB11B, EFHC2, HOMER1, ODAD3, CCP110, FKBP1B, PAK2, THY1, HRAS, CAMK1D, CAMK2B, RAPGEF2, DMTN, FER, FUZ, JUP, TRIM32,
SPOCK1, TRPM2, OBSL1, SEMA7A, KIAA0319, PLXND1, VIM, GSK3A, SNX3, MIEN1, RAB11A, NEDD4L, NOVA2, ISLR, SDC2, RETREG3, PLCE1, NEDD4, KCTD17, CDK5, KIF9, ENTR1, DIP2B, MEGF8, PFN2,
ARHGAP44, LZTS1, ARPIN, TAPT1, CDC42, RAB21, PAK1, CAMSAP2, CEP120, PTN, PTK2B, DAB2IP, DHX36, TWF1, TSLIG3A, WAS, PLEK2, RIPOR2, FUT9, ABL2, PACSIN1, PLXNB3, CBFA2T2, FKBP4, GSK3B,
ZFYVE27, RABEP2, LYN, CORO1B, BMP7, CDC42EP4, FNBP1L, POU4F2, AKT1, NTRK1, VPS35, BAG5, STK24, YTHDF1, LRRC4C, LRRK2, SEMA3G, WNT1, CYFIP1, MARCHF7, DOCK11, ZMYND10, MAP3K13, CAMK1, EVL,
CD44, CSMD3, MAP6, RAPGEF6, ABHD17B, SNAPIN, IFT140, TUBB2B, IFT88, CSF2, RTN4IP1, MGARP, WDR44, NEFL, ATG5, SYNE2, TMEM216, CUL3, TESK1, WASF2, MYLIP, LUZP1, PLXNB2, HRG, TNIK,
CNTROB, LIMK2, EFNA1, PALM, MAG, PRKCD, CCDC88A, SETX, BMP5, LPAR1, EPHA3, KANK1, DGKG, NGEF, PIK3CA, DYNC2LI1, CDH2, ALKAL2, NDEL1, FIGNL2, HECW1, GORASP1, NEU4, TWF2, NTRK2,
ATP8B1, SHOX2, DCDC2, PAFAH1B1, RTN4, MCIDAS, ARF4, ARPC2, SS18L1, SH3YL1, RAC1, TBR1, MSTN, MYO3B, GPM6A, PLA2G3, F2RL1, KIF26A, PRKD1, IFT20, PTPRS, CAPRIN1, IL5, EPHA4, BMPR2,
GAK, ZNF365, CIB1, PPP1R16B, ADGRB3, HCK, DSCAM, PLEKHM1, HECW2, PAK3, SIPA1L1, EFNA5, CEP135, RTN4RL1, PLXNB1, EPS8L3, PLS1, COBL, ODF2L, EP300, EFNB2, ACTR3, PSEN1, NDNF, MYO3A,
USH1C, ACTR2, NCKIPSD
